Organism: Arabidopsis thaliana
Source: Gene Ontology annotations
Aspect: biological process
Evidence codes: IBA biological aspect of ancestor

Genes annotated directly: involved in, IBA (4):
- ICU2 (DNA-directed DNA polymerase)
- LIG6 (DNA LIGASE 6)
- AT1G49250 (ATP-dependent DNA ligase)
- LIG1 (DNA ligase 1)

Further genes annotated to more specific terms (2):
- AT1G34380 (5'-3' exonuclease family protein)
- AT3G52050 (5'-3' exonuclease family protein)

GO term: lagging strand elongation
The process in which an existing DNA strand is extended in a net 3' to 5' direction by activities including the addition of nucleotides to the 3' end of the strand, complementary to an existing template, as part of DNA replication. Lagging strand DNA elongation proceeds by discontinuous synthesis of short stretches of DNA, known as Okazaki fragments, from RNA primers; these fragments are then joined by DNA ligase. Although each segment of nascent DNA is synthesized in the 5' to 3' direction, the overall direction of lagging strand synthesis is 3' to 5', mirroring the progress of the replication fork.
Identifier: GO:0006273
Parent terms: is a DNA strand elongation involved in DNA replication
Child terms with annotated genes: DNA replication, Okazaki fragment processing (2)
